# NUP210

Organism: Homo sapiens
Source: miEAA, NPInter mature

microRNAs (46):
hsa-miR-1229-3p, hsa-miR-125a-3p, hsa-miR-125b-1-3p, hsa-miR-1276, hsa-miR-1278, hsa-miR-139-3p, hsa-miR-15a-3p, hsa-miR-15b-3p, hsa-miR-15b-5p, hsa-miR-16-1-3p, hsa-miR-195-3p, hsa-miR-22-3p, hsa-miR-221-3p, hsa-miR-24-2-5p, hsa-miR-3065-3p, hsa-miR-3138, hsa-miR-329-3p, hsa-miR-342-3p, hsa-miR-424-3p, hsa-miR-4268, hsa-miR-4319, hsa-miR-4324, hsa-miR-497-3p, hsa-miR-499a-3p, hsa-miR-500a-3p,
hsa-miR-513a-3p, hsa-miR-516b-3p, hsa-miR-544b, hsa-miR-548a-5p, hsa-miR-548b-3p, hsa-miR-548c-3p, hsa-miR-548d-3p, hsa-miR-548h-5p, hsa-miR-548i, hsa-miR-548j-5p, hsa-miR-548w, hsa-miR-549a-3p, hsa-miR-558, hsa-miR-559, hsa-miR-618, hsa-miR-625-3p, hsa-miR-670-3p, hsa-miR-6838-5p, hsa-miR-802, hsa-miR-888-3p, hsa-miR-93-3p
